Disease: GLOBAL DEVELOPMENTAL DELAY WITH OR WITHOUT IMPAIRED INTELLECTUAL DEVELOPMENT
Species: Homo sapiens
Database: Rat Genome Database disease ontology annotations
Identifier: DOID:9008363
Synonyms: CUX1-RELATED CONDITION; GDDI
Parent terms: is a Developmental Disabilities
Evidence codes: IAGP association of genotype and phenotype

Genes annotated directly (2):
- TAOK1 (TAO kinase 1): IAGP from ClinVar PMID:25741868
- CUX1 (cut like homeobox 1): IAGP from ClinVar; IAGP from OMIM; IAGP from ClinVar PMID:25741868; 2 more
